beta-endorphin receptor activity
Xenopus laevis, Gene Ontology annotations

Combining with beta-endorphin, and transmitting the signal across the membrane by activating an associated G-protein. Beta-endorphin is a peptide, 31 amino acids long, resulting from processing of the precursor proopiomelanocortin (POMC).

Identifier: GO:0004979
Parent terms: is a melanocortin receptor activity; is a G protein-coupled opioid receptor activity; is a neuropeptide receptor activity
Aspect: molecular function
Evidence codes: IEA electronic annotation

Genes annotated directly (2):
- oprm1.L (opioid receptor, mu 1 L homeolog): enables, IEA
- oprm1.S (opioid receptor, mu 1 S homeolog): enables, IEA
